Organism: Acinetobacter baumannii AB5075
Source: iModulonDB, dataset precise139
Method: independent component analysis of an RNA expression compendium
Expression variance explained: 1.42%

Member genes:
- ABUW_0118: hypothetical protein
- ABUW_0119: hypothetical protein
- ABUW_0120: hypothetical protein
- ABUW_0121: hypothetical protein
- ABUW_0211: hypothetical protein
- ABUW_0229: transcriptional regulator, AraC family [Transcription]
- ABUW_0364: hypothetical protein [Function unknown]
- ABUW_0771: hypothetical protein
- ABUW_0786: hypothetical protein
- ABUW_0877: hypothetical protein
- ABUW_0934: hypothetical protein
- ABUW_0935: hypothetical protein
- ABUW_0936: hypothetical protein
- ABUW_1159: transcriptional regulator, TetR family [Transcription]
- ABUW_1161: hypothetical protein
- ABUW_1240: hypothetical protein [Function unknown]
- ABUW_1254: hypothetical protein
- ABUW_1282: hypothetical protein
- ABUW_1286: hypothetical protein
- ABUW_1297: hypothetical protein
- ABUW_1317: hypothetical protein
- ABUW_1318: hypothetical protein
- ABUW_1438: acyltransferase 3 domain-containing protein [Lipid transport and metabolism]
- ABUW_1486: transcriptional regulator, TetR family protein [Transcription]
- ABUW_1494: hypothetical protein [Energy production and conversion]
- ABUW_1518: acetyltransferase, gnat family [Translation, ribosomal structure and biogenesis]
- ABUW_1594: hypothetical protein
- ABUW_1616: hypothetical protein
- ABUW_1643: hypothetical protein
- ABUW_1653: hypothetical protein
- ABUW_1659: hypothetical protein
- ABUW_1663: hypothetical protein
- ABUW_1665: hypothetical protein
- ABUW_1692: transcriptional regulator, TetR family [Transcription]
- ABUW_1751: putative prophage protein [Function unknown]
- ABUW_1903: hypothetical protein [Function unknown]
- ABUW_1909: hypothetical protein
- ABUW_1913: hypothetical protein
- ABUW_1914: hypothetical protein
- ABUW_1960: hypothetical protein
- ABUW_1961: endonuclease/exonuclease/phosphatase [Replication, recombination and repair]
- ABUW_1992: hypothetical protein [Function unknown]
- ABUW_1993: hypothetical protein
- ABUW_2023: hypothetical protein
- ABUW_2051: hypothetical protein
- ABUW_2060: hypothetical protein
- ABUW_2314: hypothetical protein
- ABUW_2325: transcriptional regulator, TetR family [Transcription]
- ABUW_2511: hypothetical protein
- csp2 (ABUW_2513): cold-shock DNA-binding domain protein [Transcription]
- ABUW_2514: hypothetical protein
- ABUW_2556: hypothetical protein
- ABUW_2600: hypothetical protein
- ABUW_2611: hypothetical protein
- ABUW_2612: hypothetical protein
- ABUW_2614: hypothetical protein
- ABUW_2615: hypothetical protein
- ABUW_2616: hypothetical protein
- ABUW_2654: lipoprotein, putative
- ABUW_2672: hypothetical protein
- ABUW_2687: hypothetical protein
- ABUW_2689: hypothetical protein
- csp1 (ABUW_2690): cold-shock DNA-binding domain protein [Transcription]
- ABUW_2795: hypothetical protein
- ABUW_2796: hypothetical protein [Function unknown]
- ABUW_2812: hypothetical protein
- ABUW_2813: hypothetical protein
- ABUW_2832: hypothetical protein
- ABUW_2861: hypothetical protein
- ABUW_2891: hypothetical protein
- ABUW_2993: hypothetical protein
- otsB (ABUW_3122): trehalose-phosphatase [Carbohydrate transport and metabolism]
- ABUW_3184: hypothetical protein
- ABUW_3190: hypothetical protein
- ABUW_3191: hypothetical protein
- ABUW_3193: hypothetical protein
- ABUW_3352: putative transcriptional regulator [Transcription]
- ABUW_3503: hypothetical protein
- ABUW_3825: hypothetical protein
- ABUW_3827: hypothetical protein [Function unknown]
- ABUW_3880: matrixin superfamily [Function unknown]
- ABUW_3882: hypothetical protein
- ABUW_3884: hypothetical protein
- ABUW_4002: hypothetical protein
- ABUW_4027: hypothetical protein
- ABUW_4036: hypothetical protein
- ABUW_4045: hypothetical protein
- ABUW_4064: hypothetical protein
- ABUW_4068: hypothetical protein
- ABUW_4071: hypothetical protein
- ABUW_4074: hypothetical protein
- ABUW_4079: hypothetical protein
- ABUW_4080: hypothetical protein
- ABUW_4082: hypothetical protein
- ABUW_4083: hypothetical protein
- ABUW_4084: hypothetical protein
- ABUW_4090: hypothetical protein
- ABUW_4091: hypothetical protein

iModulon: Unc-5 iModulon
Function: Uncharacterized iModulon 5
Category: Uncharacterized
